Transcription factor: Zfp944 (zinc finger protein 944)
Species: Mus musculus
Database: DoRothEA, low-confidence levels D and E
Confidence scale: A (highest, curated) to E (lowest, predicted from motifs or co-expression)

Confidence E, positive mode of regulation (220):
2510002D24Rik, 4933405L10Rik, 4933427D14Rik, Aamdc, Acbd4, Add1, Aip, Akt3, Alkbh1, Ampd3, Amz2, Anapc16, Anks3, Apbb1, Arhgap10, Arhgef17, Arhgef25, Arl3, Arl6ip4, Bivm, Brd3os, Cacnb1, Caml, Cbx7, Ccnb1ip1,
Cdadc1, Cdipt, Cdk9, Cdkn1b, Cep68, Cers5, Cfap36, Cln5, Clpb, Commd6, Copg1, Cramp1, Crtap, Crtc3, Cry2, Cryzl1, Csnk1e, Ctsb, Ctsf, Czib, Dcp1b, Dhcr7, Dipk1b, Dnajc18, Dph7,
Dtx3, Efemp2, Efhd1, Eid2b, Eif3f, Eif3g, Eif3h, Eif3l, Eif4enif1, Emd, Enkd1, Eno2, Epc1, Ercc5, Evc2, Ezh1, Fbxo31, Fbxw4, Fcgr2b, Fcgr3, Fkbp8, Flt3l, Fmc1, Fxyd1, Gon4l,
Gprasp1, Grik5, Gtf2ird2, H2aj, H2az2, Habp4, Hand2, Helq, Hid1, Hrc, Il11ra1, Il11ra2, Ilkap, Ing1, Inpp5a, Iscu, Kank2, Kat8, Klhdc1, Lama5, Lamb2, Lgi4, Lims2, Lrch1, Lrch2,
Maf1, Magi2, Maml1, Map3k3, Map7d3, Mast2, Mecp2, Mill1, Mill2, Mob2, Mrps21, Mutyh, Naca, Nacad, Negr1, Nek9, Nenf, Nfatc4, Ngdn, Npr2, Nr2f2, Nt5c3b, Numbl, P4hb, Parl,
Parp6, Pcbp4, Pcnp, Pde1a, Pfdn5, Phf1, Phf2, Piwil4, Pkd2, Plcg1, Pou6f1, Ppif, Ppp1r3f, Prkra, Prpf3, Prrt1, Rab11fip3, Radil, Rbm47, Rgs11, Rnf180, Rnf5, Rpl14, Rpl19, Rpl22,
Rpl29, Rpl37, Rpl4, Rps25, Rps27rt, Rragb, Rras, Sarnp, Scamp2, Scmh1, Sgf29, Slc25a38, Snrpn, Sobp, Sorbs3, Spata6, Spry2, Ssbp2, St6galnac6, Stmn4, Taf3, Tars3, Tcea2, Tceal1, Terf2ip,
Thap7, Thoc1, Thyn1, Timm9, Tmem240, Tmem50b, Tmem8b, Tmod2, Tnfsf12, Tns2, Tomm7, Trpc1, Trpv4, Tsc22d1, Tspyl2, Ttf1, Tubg2, Tulp3, Uimc1, Usp13, Uvrag, Vamp2, Vdac1, Vps72, Wnt6,
Xpa, Zbtb4, Zc3h10, Zcwpw1, Zfand1, Zfp2, Zfp251, Zfp28, Zfp358, Zfp438, Zfp637, Zfp647, Zfp7, Zfp763, Zfp9, Zkscan14, Zkscan17, Zrsr2-ps1, Zscan18, Zscan21
